Organism: Homo sapiens
Source: miEAA, NPInter mature

microRNAs (91):
hsa-miR-105-3p, hsa-miR-1185-5p, hsa-miR-1202, hsa-miR-1225-3p, hsa-miR-1236-3p, hsa-miR-1238-3p, hsa-miR-126-3p, hsa-miR-1278, hsa-miR-1291, hsa-miR-1306-3p, hsa-miR-135a-3p, hsa-miR-138-2-3p, hsa-miR-146b-3p, hsa-miR-148b-3p, hsa-miR-149-3p, hsa-miR-150-3p, hsa-miR-153-3p, hsa-miR-16-2-3p, hsa-miR-181a-3p, hsa-miR-181b-5p, hsa-miR-181c-3p, hsa-miR-181d-5p, hsa-miR-186-3p, hsa-miR-188-3p, hsa-miR-1911-3p,
hsa-miR-1913, hsa-miR-195-3p, hsa-miR-204-5p, hsa-miR-211-5p, hsa-miR-218-2-3p, hsa-miR-221-3p, hsa-miR-2278, hsa-miR-27b-3p, hsa-miR-2861, hsa-miR-302a-3p, hsa-miR-3065-3p, hsa-miR-3145-3p, hsa-miR-3194-5p, hsa-miR-323a-3p, hsa-miR-323b-3p, hsa-miR-338-3p, hsa-miR-345-5p, hsa-miR-34a-3p, hsa-miR-4259, hsa-miR-4260, hsa-miR-4262, hsa-miR-4276, hsa-miR-4287, hsa-miR-4311, hsa-miR-4323,
hsa-miR-4326, hsa-miR-448, hsa-miR-450b-3p, hsa-miR-486-3p, hsa-miR-488-3p, hsa-miR-489-3p, hsa-miR-497-3p, hsa-miR-513b-5p, hsa-miR-514a-3p, hsa-miR-514b-3p, hsa-miR-520d-3p, hsa-miR-524-3p, hsa-miR-526b-3p, hsa-miR-548a-5p, hsa-miR-548b-3p, hsa-miR-548c-3p, hsa-miR-548d-3p, hsa-miR-548h-5p, hsa-miR-548i, hsa-miR-548j-5p, hsa-miR-548k, hsa-miR-548l, hsa-miR-548m, hsa-miR-548n, hsa-miR-548w,
hsa-miR-549a-3p, hsa-miR-559, hsa-miR-586, hsa-miR-595, hsa-miR-597-5p, hsa-miR-623, hsa-miR-641, hsa-miR-650, hsa-miR-655-3p, hsa-miR-670-3p, hsa-miR-769-3p, hsa-miR-877-3p, hsa-miR-889-3p, hsa-miR-922, hsa-miR-938, hsa-miR-940

microRNA set: FMO5
